Organism: Xenopus tropicalis
Source: Alliance of Genome Resources disease annotations
Evidence codes: IEA electronic annotation

Associated genes (1):
- nudt15 (nudix hydrolase 15): implicated via orthology, IEA based on NUDT15 (Hsa)

Disease: poor metabolism of thiopurines 2
A poor metabolism of thiopurines that has material basis in variation in the NUDT15 gene on chromosome 13q14.
Identifier: DOID:0060996
Synonyms: NUDT15-RELATED CONDITION; THPM2
Parent terms: is a autosomal dominant disease; is a poor metabolism of thiopurines
